hypertrophic cardiomyopathy 20
Rattus norvegicus, Alliance of Genome Resources disease annotations

A familial hypertrophic cardiomyopathy that has material basis in heterozygous mutation in the NEXN gene on chromosome 1p31.1.

Identifier: DOID:0110326
Synonyms: cardiomyopathy familial hypertrophic 20; CMH20
Parent terms: is a familial hypertrophic cardiomyopathy
Evidence codes: IEA electronic annotation

Associated genes (1):
- Nexn (nexilin (F actin binding protein)): implicated via orthology, IEA based on NEXN (Hsa), Nexn (Mmu)
